Fc-epsilon receptor signaling pathway (GO:0038095)
Homo sapiens, miEAA, GO Annotations indirect mature

microRNAs (713):
hsa-miR-888-5p, hsa-miR-3685, hsa-miR-496, hsa-miR-146b-5p, hsa-miR-4795-3p, hsa-miR-3928-3p, hsa-miR-548y, hsa-miR-6499-5p, hsa-miR-3127-5p, hsa-miR-628-5p, hsa-miR-548c-3p, hsa-miR-6774-5p, hsa-miR-940, hsa-miR-181b-2-3p, hsa-miR-892c-5p, hsa-miR-6737-5p, hsa-miR-6749-3p, hsa-miR-3155a, hsa-miR-98-5p, hsa-miR-6832-3p, hsa-miR-5190, hsa-miR-4539, hsa-miR-4452, hsa-miR-3912-5p, hsa-miR-6129,
hsa-miR-30c-5p, hsa-miR-3179, hsa-miR-5683, hsa-miR-6885-3p, hsa-miR-6869-5p, hsa-miR-6887-5p, hsa-miR-670-3p, hsa-miR-4524a-3p, hsa-miR-7113-5p, hsa-miR-500a-3p, hsa-miR-186-5p, hsa-miR-4789-5p, hsa-miR-6511b-3p, hsa-miR-5088-3p, hsa-miR-503-5p, hsa-miR-130b-5p, hsa-miR-7160-5p, hsa-miR-30a-5p, hsa-miR-4793-3p, hsa-miR-10a-5p, hsa-miR-6752-3p, hsa-miR-218-1-3p, hsa-miR-4680-5p, hsa-miR-4723-3p, hsa-miR-4775,
hsa-miR-10a-3p, hsa-miR-5089-3p, hsa-miR-378g, hsa-miR-4731-3p, hsa-miR-6124, hsa-miR-525-3p, hsa-miR-3126-5p, hsa-miR-3916, hsa-miR-125a-5p, hsa-miR-1224-3p, hsa-miR-193a-3p, hsa-miR-548ac, hsa-miR-99b-3p, hsa-miR-145-5p, hsa-miR-4451, hsa-miR-92a-2-5p, hsa-miR-493-3p, hsa-miR-5571-5p, hsa-miR-4668-5p, hsa-miR-498-5p, hsa-miR-153-5p, hsa-miR-3143, hsa-miR-5587-3p, hsa-miR-548au-5p, hsa-miR-3121-5p,
hsa-miR-6892-3p, hsa-miR-4290, hsa-miR-298, hsa-miR-6864-3p, hsa-miR-1913, hsa-miR-499a-5p, hsa-let-7c-5p, hsa-miR-6859-5p, hsa-miR-3688-3p, hsa-miR-6787-5p, hsa-miR-466, hsa-miR-877-3p, hsa-miR-1185-1-3p, hsa-miR-4418, hsa-miR-4667-3p, hsa-miR-1304-5p, hsa-miR-4686, hsa-miR-6865-3p, hsa-miR-15b-5p, hsa-miR-190a-3p, hsa-miR-513b-5p, hsa-miR-6510-5p, hsa-miR-214-3p, hsa-miR-3613-3p, hsa-miR-1277-5p,
hsa-miR-6766-5p, hsa-miR-4280, hsa-miR-377-5p, hsa-miR-218-5p, hsa-miR-6812-5p, hsa-miR-4722-3p, hsa-miR-939-3p, hsa-miR-25-3p, hsa-miR-302c-5p, hsa-miR-4476, hsa-let-7f-5p, hsa-miR-373-5p, hsa-miR-6747-3p, hsa-miR-6777-5p, hsa-miR-8084, hsa-miR-23c, hsa-miR-424-5p, hsa-miR-647, hsa-miR-548aj-5p, hsa-miR-302b-3p, hsa-miR-1252-3p, hsa-miR-3616-3p, hsa-miR-582-3p, hsa-miR-6876-5p, hsa-miR-3185,
hsa-miR-335-5p, hsa-miR-6134, hsa-miR-2682-5p, hsa-miR-1247-3p, hsa-miR-1225-3p, hsa-miR-4325, hsa-miR-616-5p, hsa-miR-6732-5p, hsa-miR-6804-5p, hsa-miR-590-3p, hsa-let-7g-5p, hsa-miR-6804-3p, hsa-miR-3672, hsa-miR-892c-3p, hsa-miR-6818-3p, hsa-miR-6731-5p, hsa-miR-765, hsa-miR-6838-5p, hsa-miR-4643, hsa-miR-6795-5p, hsa-miR-548a-5p, hsa-miR-548bb-3p, hsa-miR-4433a-3p, hsa-miR-3125, hsa-miR-4721,
hsa-miR-27a-3p, hsa-miR-106b-5p, hsa-miR-4434, hsa-miR-548ap-5p, hsa-miR-215-5p, hsa-miR-877-5p, hsa-miR-7110-3p, hsa-miR-548ak, hsa-miR-5197-3p, hsa-miR-1234-3p, hsa-miR-128-3p, hsa-miR-6133, hsa-miR-1249-3p, hsa-miR-4801, hsa-miR-548am-3p, hsa-miR-30a-3p, hsa-miR-3681-3p, hsa-miR-6741-3p, hsa-miR-564, hsa-miR-4469, hsa-miR-6784-5p, hsa-miR-491-5p, hsa-miR-4685-3p, hsa-miR-135b-5p, hsa-miR-8053,
hsa-miR-548ae-5p, hsa-miR-4430, hsa-miR-1295b-3p, hsa-miR-8065, hsa-miR-6165, hsa-miR-6837-5p, hsa-miR-1249-5p, hsa-miR-6765-5p, hsa-miR-6083, hsa-miR-192-5p, hsa-miR-484, hsa-miR-6819-5p, hsa-miR-6726-5p, hsa-miR-371b-5p, hsa-miR-892b, hsa-miR-4711-5p, hsa-miR-138-5p, hsa-miR-1825, hsa-miR-3914, hsa-miR-1233-3p, hsa-miR-23a-3p, hsa-miR-1266-5p, hsa-miR-548o-5p, hsa-miR-421, hsa-miR-5698,
hsa-miR-6799-3p, hsa-miR-4728-5p, hsa-miR-6785-3p, hsa-miR-548v, hsa-miR-4516, hsa-miR-2278, hsa-miR-3619-5p, hsa-miR-507, hsa-miR-6886-3p, hsa-miR-199a-5p, hsa-miR-6791-5p, hsa-miR-5000-3p, hsa-miR-6507-5p, hsa-miR-548aq-3p, hsa-miR-4282, hsa-miR-92b-3p, hsa-miR-4534, hsa-miR-7855-5p, hsa-miR-548am-5p, hsa-miR-1908-5p, hsa-miR-4458, hsa-miR-497-3p, hsa-miR-3670, hsa-miR-4311, hsa-miR-1343-3p,
hsa-miR-4651, hsa-miR-4802-3p, hsa-miR-548z, hsa-miR-369-3p, hsa-miR-4676-3p, hsa-miR-7107-5p, hsa-miR-4278, hsa-miR-125b-1-3p, hsa-miR-4330, hsa-miR-4691-5p, hsa-let-7b-5p, hsa-miR-410-3p, hsa-miR-93-3p, hsa-miR-4260, hsa-miR-320a-3p, hsa-miR-4707-5p, hsa-miR-548aw, hsa-miR-6758-5p, hsa-miR-4510, hsa-miR-3122, hsa-miR-6516-5p, hsa-miR-548ab, hsa-miR-33b-5p, hsa-miR-6893-5p, hsa-miR-3674,
hsa-miR-4716-3p, hsa-miR-23a-5p, hsa-miR-5591-5p, hsa-miR-542-3p, hsa-miR-34b-5p, hsa-miR-4269, hsa-miR-6769b-5p, hsa-miR-1972, hsa-miR-1827, hsa-miR-4455, hsa-miR-6855-5p, hsa-miR-6858-3p, hsa-miR-497-5p, hsa-miR-8072, hsa-miR-4650-5p, hsa-miR-548s, hsa-miR-3926, hsa-miR-766-3p, hsa-miR-4733-3p, hsa-miR-346, hsa-miR-6883-5p, hsa-miR-548j-5p, hsa-miR-1178-3p, hsa-miR-3617-5p, hsa-miR-3671,
hsa-miR-3155b, hsa-miR-4261, hsa-miR-7706, hsa-miR-875-5p, hsa-miR-1910-3p, hsa-miR-6853-5p, hsa-let-7a-5p, hsa-miR-20b-5p, hsa-miR-6086, hsa-let-7d-5p, hsa-miR-6746-5p, hsa-miR-762, hsa-miR-6890-5p, hsa-miR-920, hsa-miR-4676-5p, hsa-miR-6742-3p, hsa-miR-7114-3p, hsa-miR-671-5p, hsa-miR-6732-3p, hsa-miR-6726-3p, hsa-miR-4326, hsa-miR-3622b-3p, hsa-miR-6747-5p, hsa-miR-4436a, hsa-miR-1207-5p,
hsa-miR-143-3p, hsa-miR-6078, hsa-miR-1185-2-3p, hsa-miR-19a-3p, hsa-miR-548ad-5p, hsa-miR-1343-5p, hsa-miR-4635, hsa-miR-665, hsa-miR-1253, hsa-miR-6878-5p, hsa-miR-1226-5p, hsa-miR-548f-5p, hsa-miR-519e-5p, hsa-miR-5193, hsa-miR-199b-5p, hsa-miR-6867-5p, hsa-miR-2115-5p, hsa-miR-455-5p, hsa-miR-363-5p, hsa-miR-6842-3p, hsa-miR-1182, hsa-miR-3622a-3p, hsa-miR-1293, hsa-miR-559, hsa-miR-4766-5p,
hsa-miR-6794-3p, hsa-miR-6757-5p, hsa-miR-4732-5p, hsa-miR-125b-2-3p, hsa-miR-4483, hsa-miR-548x-5p, hsa-miR-3614-5p, hsa-miR-455-3p, hsa-miR-4493, hsa-miR-205-5p, hsa-miR-1909-3p, hsa-miR-4685-5p, hsa-miR-4492, hsa-miR-483-3p, hsa-miR-383-5p, hsa-miR-504-3p, hsa-miR-525-5p, hsa-miR-625-5p, hsa-miR-7154-5p, hsa-miR-6499-3p, hsa-miR-3680-3p, hsa-miR-5693, hsa-miR-6127, hsa-miR-3927-3p, hsa-miR-6807-3p,
hsa-miR-3194-3p, hsa-miR-5589-3p, hsa-miR-5696, hsa-miR-7152-3p, hsa-miR-1468-3p, hsa-miR-4524b-3p, hsa-miR-548x-3p, hsa-miR-1321, hsa-miR-6745, hsa-miR-6783-5p, hsa-miR-195-5p, hsa-miR-6799-5p, hsa-miR-143-5p, hsa-miR-451a, hsa-miR-6722-3p, hsa-miR-548d-5p, hsa-miR-548ae-3p, hsa-miR-4480, hsa-miR-141-3p, hsa-miR-4693-3p, hsa-miR-3170, hsa-miR-4279, hsa-miR-548g-5p, hsa-miR-633, hsa-miR-4691-3p,
hsa-miR-433-3p, hsa-miR-3925-3p, hsa-miR-642a-3p, hsa-miR-5002-5p, hsa-miR-6798-5p, hsa-miR-335-3p, hsa-miR-599, hsa-miR-30d-5p, hsa-miR-3158-5p, hsa-miR-433-5p, hsa-miR-449c-5p, hsa-miR-5001-5p, hsa-miR-6511a-5p, hsa-miR-6733-3p, hsa-miR-524-3p, hsa-miR-642b-3p, hsa-miR-4664-5p, hsa-miR-375-3p, hsa-miR-10b-3p, hsa-miR-4508, hsa-miR-449a, hsa-miR-21-5p, hsa-miR-4524b-5p, hsa-miR-34a-5p, hsa-miR-607,
hsa-miR-6715a-3p, hsa-miR-331-3p, hsa-miR-3163, hsa-miR-6783-3p, hsa-miR-16-5p, hsa-miR-548c-5p, hsa-miR-185-3p, hsa-miR-509-5p, hsa-miR-26b-5p, hsa-miR-760, hsa-miR-188-5p, hsa-miR-579-3p, hsa-miR-4740-3p, hsa-miR-3150a-3p, hsa-miR-124-3p, hsa-miR-6873-5p, hsa-miR-323a-3p, hsa-miR-450b-5p, hsa-miR-302b-5p, hsa-miR-5011-5p, hsa-miR-6794-5p, hsa-miR-6743-3p, hsa-miR-384, hsa-miR-8052, hsa-miR-34c-5p,
hsa-miR-4270, hsa-miR-93-5p, hsa-miR-342-5p, hsa-miR-24-3p, hsa-miR-6840-5p, hsa-miR-4762-3p, hsa-miR-3157-5p, hsa-miR-6081, hsa-miR-552-5p, hsa-miR-122-5p, hsa-miR-8060, hsa-miR-548aq-5p, hsa-miR-4432, hsa-miR-148a-3p, hsa-miR-1976, hsa-miR-4299, hsa-miR-6805-5p, hsa-miR-18a-3p, hsa-miR-449b-5p, hsa-miR-4753-3p, hsa-miR-26a-2-3p, hsa-miR-4639-3p, hsa-miR-7111-5p, hsa-miR-211-5p, hsa-miR-1288-5p,
hsa-miR-6511a-3p, hsa-miR-374b-3p, hsa-miR-4710, hsa-miR-3199, hsa-miR-4739, hsa-miR-4723-5p, hsa-miR-7847-3p, hsa-miR-140-3p, hsa-miR-146a-5p, hsa-miR-1298-5p, hsa-miR-4634, hsa-miR-6845-3p, hsa-miR-4436b-5p, hsa-miR-181b-3p, hsa-miR-1294, hsa-miR-3960, hsa-miR-889-5p, hsa-miR-33a-5p, hsa-miR-3689d, hsa-miR-6513-5p, hsa-miR-429, hsa-miR-3616-5p, hsa-miR-450a-1-3p, hsa-miR-6827-5p, hsa-miR-4717-3p,
hsa-miR-302d-5p, hsa-miR-148a-5p, hsa-miR-15a-3p, hsa-miR-6748-5p, hsa-miR-216a-3p, hsa-miR-939-5p, hsa-miR-3940-3p, hsa-miR-363-3p, hsa-miR-574-5p, hsa-miR-641, hsa-miR-17-5p, hsa-miR-26a-5p, hsa-miR-6797-5p, hsa-miR-548as-5p, hsa-miR-103a-2-5p, hsa-miR-4482-3p, hsa-miR-367-3p, hsa-miR-615-3p, hsa-miR-452-5p, hsa-miR-4680-3p, hsa-miR-4315, hsa-miR-3662, hsa-miR-2276-5p, hsa-miR-548aj-3p, hsa-miR-664b-3p,
hsa-miR-30e-3p, hsa-miR-4292, hsa-miR-7152-5p, hsa-miR-4753-5p, hsa-miR-210-3p, hsa-miR-938, hsa-miR-193b-3p, hsa-miR-6760-5p, hsa-miR-4457, hsa-miR-891a-3p, hsa-miR-425-3p, hsa-miR-8082, hsa-miR-6756-5p, hsa-miR-635, hsa-miR-3650, hsa-miR-642a-5p, hsa-miR-1226-3p, hsa-miR-5585-3p, hsa-miR-513a-3p, hsa-miR-486-3p, hsa-miR-3913-5p, hsa-miR-6779-3p, hsa-miR-4763-3p, hsa-miR-6846-3p, hsa-miR-664a-3p,
hsa-miR-548au-3p, hsa-miR-766-5p, hsa-miR-6771-5p, hsa-miR-3152-3p, hsa-miR-6769b-3p, hsa-miR-573, hsa-miR-3074-5p, hsa-miR-221-3p, hsa-miR-8085, hsa-miR-107, hsa-miR-155-5p, hsa-miR-6769a-5p, hsa-miR-3664-3p, hsa-miR-548ah-3p, hsa-miR-6875-3p, hsa-miR-3135b, hsa-miR-873-5p, hsa-miR-302d-3p, hsa-miR-6778-3p, hsa-miR-23b-3p, hsa-miR-6763-3p, hsa-miR-27b-3p, hsa-miR-4441, hsa-miR-450a-2-3p, hsa-miR-1250-3p,
hsa-miR-646, hsa-miR-103a-3p, hsa-miR-3183, hsa-miR-744-3p, hsa-miR-15a-5p, hsa-miR-4670-3p, hsa-miR-3180-5p, hsa-miR-324-3p, hsa-miR-6866-3p, hsa-miR-6852-5p, hsa-miR-374a-5p, hsa-miR-509-3p, hsa-miR-532-5p, hsa-miR-548ar-5p, hsa-miR-6079, hsa-miR-3194-5p, hsa-miR-302a-3p, hsa-miR-138-2-3p, hsa-miR-196a-3p, hsa-miR-4435, hsa-miR-4756-5p, hsa-miR-561-5p, hsa-miR-4505, hsa-miR-302c-3p, hsa-miR-548j-3p,
hsa-miR-6875-5p, hsa-miR-200c-3p, hsa-miR-202-3p, hsa-miR-8080, hsa-miR-149-3p, hsa-miR-106a-5p, hsa-miR-3134, hsa-miR-3182, hsa-miR-5787, hsa-miR-203a-3p, hsa-miR-548ay-5p, hsa-miR-608, hsa-miR-4665-3p, hsa-miR-208a-3p, hsa-miR-5703, hsa-miR-3190-5p, hsa-miR-6808-5p, hsa-miR-3934-3p, hsa-miR-149-5p, hsa-miR-4673, hsa-miR-6748-3p, hsa-miR-7703, hsa-miR-6084, hsa-miR-548an, hsa-miR-7-5p,
hsa-miR-4795-5p, hsa-miR-214-5p, hsa-miR-4537, hsa-miR-4518, hsa-miR-198, hsa-miR-6870-5p, hsa-miR-4709-3p, hsa-miR-199a-3p, hsa-miR-761, hsa-miR-2117, hsa-miR-3606-3p, hsa-miR-3130-3p, hsa-miR-30e-5p, hsa-miR-6785-5p, hsa-miR-1914-3p, hsa-miR-27a-5p, hsa-miR-28-3p, hsa-miR-548w, hsa-miR-6727-3p, hsa-miR-6831-5p, hsa-miR-4498, hsa-miR-92a-3p, hsa-miR-6809-3p, hsa-miR-151a-3p, hsa-miR-3652,
hsa-miR-4645-5p, hsa-miR-6754-5p, hsa-miR-6807-5p, hsa-miR-155-3p, hsa-miR-6828-5p, hsa-miR-7154-3p, hsa-miR-660-3p, hsa-miR-32-5p, hsa-miR-4529-5p, hsa-miR-32-3p, hsa-miR-365b-5p, hsa-miR-6825-5p, hsa-miR-545-3p, hsa-miR-135a-5p, hsa-miR-196b-3p, hsa-miR-3202, hsa-miR-4300, hsa-miR-187-5p, hsa-miR-6894-5p, hsa-miR-3692-5p, hsa-miR-3133, hsa-miR-19b-3p, hsa-let-7f-2-3p, hsa-miR-548d-3p, hsa-miR-6789-3p,
hsa-miR-222-3p, hsa-miR-423-3p, hsa-miR-6090, hsa-miR-516b-5p, hsa-miR-1305, hsa-miR-548bb-5p, hsa-miR-130a-5p, hsa-miR-3178, hsa-miR-4511, hsa-miR-575, hsa-miR-6763-5p, hsa-miR-3173-5p, hsa-miR-200b-3p, hsa-miR-515-5p, hsa-miR-6717-5p, hsa-miR-23b-5p, hsa-miR-208b-3p, hsa-miR-6856-3p, hsa-miR-217-5p, hsa-let-7e-5p, hsa-miR-4703-3p, hsa-miR-6071, hsa-miR-30b-5p, hsa-miR-204-5p, hsa-miR-3192-5p,
hsa-miR-548h-3p, hsa-miR-3175, hsa-miR-6077, hsa-miR-126-5p, hsa-miR-4524a-5p, hsa-miR-5692a, hsa-miR-509-3-5p, hsa-miR-6130, hsa-miR-6856-5p, hsa-miR-557, hsa-miR-4428, hsa-miR-663a, hsa-miR-6765-3p, hsa-miR-1180-5p, hsa-miR-20a-5p, hsa-miR-1468-5p, hsa-miR-548h-5p, hsa-miR-425-5p, hsa-miR-365a-5p, hsa-miR-4420, hsa-miR-513c-3p, hsa-miR-4287, hsa-miR-4789-3p, hsa-miR-3148, hsa-miR-548b-5p,
hsa-miR-6880-5p, hsa-miR-1304-3p, hsa-miR-6882-3p, hsa-miR-504-5p, hsa-miR-5572, hsa-miR-3646, hsa-miR-6792-3p, hsa-miR-520a-5p, hsa-miR-30d-3p, hsa-miR-6851-5p, hsa-miR-548i, hsa-miR-4500, hsa-let-7i-5p
